neurodevelopmental disorder with hypotonia, poor growth, dysmorphic facies, and agammaglobulinemia
Rattus norvegicus, Alliance of Genome Resources disease annotations

A syndrome characterized by early infantile onset of hypotonia, feeding difficulties, poor overall growth, dysmorphic facies, profound developmental delay, and recurrent upper and lower respiratory infections associated with agammaglobulinemia that has material basis in homozygous mutation in the SEL1L gene on chromosome 14q31.

Identifier: DOID:0070812
Synonyms: NEDHGFA
Parent terms: is a autosomal recessive disease; is a agammaglobulinemia; is a Facies; is a Neurodevelopmental Disorders; is a Muscle Hypotonia
Evidence codes: IEA electronic annotation

Associated genes (1):
- Sel1l (SEL1L adaptor subunit of SYVN1 ubiquitin ligase): implicated via orthology, IEA based on SEL1L (Hsa)
